Organism: Rattus norvegicus
Source: Gene Ontology annotations
Aspect: biological process
Evidence codes: ISO sequence orthology

Genes annotated directly (1):
- Lrrfip2 (LRR binding FLII interacting protein 2): acts upstream of or within, ISO

GO term: MyD88-dependent toll-like receptor 4 signaling pathway
The series of molecular signals initiated by a ligand binding to a toll-like 4 receptor, where the MyD88 adaptor molecule mediates transduction of the signal. Toll-like 4 receptors bind bacterial lipopolysaccharide (LPS) to initiate an innate immune response.
Identifier: GO:0035660
Synonyms: MyD88-dependent TLR4 signaling pathway; MyD88-dependent toll-like receptor 4 signalling pathway
Parent terms: is a MyD88-dependent toll-like receptor signaling pathway; is a toll-like receptor 4 signaling pathway
